TG(20:4(5Z,8Z,11Z,14Z)/22:5(4Z,7Z,10Z,13Z,16Z)/22:2(13Z,16Z))
Homo sapiens, Harmonizome dataset HMDB Metabolites of Enzymes

Link: http://www.hmdb.ca/metabolites/HMDB54255
Set type: metabolite
Association: protein-metabolite associations by manual literature curation
Measurement: association by literature curation

Genes (34):
- MGLL (monoglyceride lipase)
- APOE (apolipoprotein E)
- DGAT1 (diacylglycerol O-acyltransferase 1)
- MOGAT1 (monoacylglycerol O-acyltransferase 1)
- PNPLA4 (patatin like domain 4, phospholipase and triacylglycerol lipase)
- APOB (apolipoprotein B)
- MOGAT3 (monoacylglycerol O-acyltransferase 3)
- APOA5 (apolipoprotein A5)
- LIPF (lipase F, gastric type)
- P4HB (prolyl 4-hydroxylase subunit beta)
- SLC27A1 (solute carrier family 27 member 1)
- PNLIPRP2 (pancreatic lipase related protein 2 (gene/pseudogene))
- LIPC (lipase C, hepatic type)
- LIPE (lipase E, hormone sensitive type)
- CPT1A (carnitine palmitoyltransferase 1A)
- APOA1 (apolipoprotein A1)
- MTTP (microsomal triglyceride transfer protein)
- MOGAT2 (monoacylglycerol O-acyltransferase 2)
- DGAT2 (diacylglycerol O-acyltransferase 2)
- CETP (cholesteryl ester transfer protein)
- PLB1 (phospholipase B1)
- LPL (lipoprotein lipase)
- LIPA (lipase A, lysosomal acid type)
- PNLIPRP1 (pancreatic lipase related protein 1)
- CD36 (CD36 molecule (CD36 blood group))
- CEL (carboxyl ester lipase)
- LIPG (lipase G, endothelial type)
- PNLIP (pancreatic lipase)
- CPT2 (carnitine palmitoyltransferase 2)
- PNPLA3 (patatin like domain 3, 1-acylglycerol-3-phosphate O-acyltransferase)
- CPT1B (carnitine palmitoyltransferase 1B)
- APOC3 (apolipoprotein C3)
- CES1 (carboxylesterase 1)
- APOA4 (apolipoprotein A4)
